Dendritic Cell, human - Kidney
Homo sapiens, Enrichr library HuBMAP ASCTplusB augmented 2022

Set type: marker genes of a cell type
Resource: https://hubmapconsortium.github.io/ccf-asct-reporter/

Genes (100):
- ACKR1 (atypical chemokine receptor 1 (Duffy blood group))
- ADGRG5 (adhesion G protein-coupled receptor G5)
- ADORA3 (adenosine A3 receptor)
- ASGR2 (asialoglycoprotein receptor 2)
- BIN2 (bridging integrator 2)
- C1QA (complement C1q A chain)
- C1QB (complement C1q B chain)
- C1QC (complement C1q C chain)
- CCL13 (C-C motif chemokine ligand 13)
- CCL14 (C-C motif chemokine ligand 14)
- CCL19 (C-C motif chemokine ligand 19)
- CCL21 (C-C motif chemokine ligand 21)
- CCR1 (C-C motif chemokine receptor 1)
- CCR2 (C-C motif chemokine receptor 2)
- CCR5 (C-C motif chemokine receptor 5)
- CD1C (CD1c molecule)
- CD1E (CD1e molecule)
- CD2 (CD2 molecule)
- CD244 (CD244 molecule)
- CD300A (CD300a molecule)
- CD300LF (CD300 molecule like family member f)
- CD3D (CD3 delta subunit of T-cell receptor complex)
- CD3E (CD3 epsilon subunit of T-cell receptor complex)
- CD48 (CD48 molecule)
- CD53 (CD53 molecule)
- CD86 (CD86 molecule)
- CLEC10A (C-type lectin domain containing 10A)
- CLEC12A (C-type lectin domain family 12 member A)
- CLEC9A (C-type lectin domain containing 9A)
- CMKLR1 (chemerin chemokine-like receptor 1)
- CTSG (cathepsin G)
- CX3CR1 (C-X3-C motif chemokine receptor 1)
- CXCL9 (C-X-C motif chemokine ligand 9)
- DOK2 (docking protein 2)
- F13A1 (coagulation factor XIII A chain)
- FCER1A (Fc epsilon receptor Ia)
- FCER1G (Fc epsilon receptor Ig)
- FCGR2B (Fc gamma receptor IIb)
- FCGR2C (Fc gamma receptor IIc (gene/pseudogene))
- FCGR3A (Fc gamma receptor IIIa)
- FGR (FGR proto-oncogene, Src family tyrosine kinase)
- FMO2 (flavin containing dimethylaniline monoxygenase 2)
- FOLR2 (folate receptor beta)
- FPR3 (formyl peptide receptor 3)
- FYB1 (FYN binding protein 1)
- GAPT (GRB2 binding adaptor protein, transmembrane)
- GGTA1P
- GIMAP4 (GTPase, IMAP family member 4)
- GIMAP5 (GTPase, IMAP family member 5)
- GIMAP6 (GTPase, IMAP family member 6)
- GIMAP7 (GTPase, IMAP family member 7)
- GIMAP8 (GTPase, IMAP family member 8)
- GZMA (granzyme A)
- GZMB (granzyme B)
- GZMH (granzyme H)
- GZMK (granzyme K)
- HLA-DRA (major histocompatibility complex, class II, DR alpha)
- HPGDS (hematopoietic prostaglandin D synthase)
- IGHM (immunoglobulin heavy constant mu)
- IGKC (immunoglobulin kappa constant)
- IGLL5 (immunoglobulin lambda like polypeptide 5)
- IRAG2 (inositol 1,4,5-triphosphate receptor associated 2)
- JAML (junction adhesion molecule like)
- LCP2 (lymphocyte cytosolic protein 2)
- LILRA1 (leukocyte immunoglobulin like receptor A1)
- LILRB2 (leukocyte immunoglobulin like receptor B2)
- LY86 (lymphocyte antigen 86)
- LYZ (lysozyme)
- MNDA (myeloid cell nuclear differentiation antigen)
- MPEG1 (macrophage expressed 1)
- MS4A1 (membrane spanning 4-domains A1)
- MS4A14 (membrane spanning 4-domains A14)
- MS4A4A (membrane spanning 4-domains A4A)
- MS4A6A (membrane spanning 4-domains A6A)
- MS4A7 (membrane spanning 4-domains A7)
- NAT8 (N-acetyltransferase 8 (putative))
- NCF4 (neutrophil cytosolic factor 4)
- P2RY13 (purinergic receptor P2Y13)
- PARVG (parvin gamma)
- RAMP3 (receptor activity modifying protein 3)
- RGS18 (regulator of G protein signaling 18)
- RNASE1 (ribonuclease A family member 1, pancreatic)
- RNASE6 (ribonuclease A family member 6)
- SELP (selectin P)
- SIGLEC1 (sialic acid binding Ig like lectin 1)
- SIGLEC7 (sialic acid binding Ig like lectin 7)
- SLA (Src like adaptor)
- SLAMF1 (signaling lymphocytic activation molecule family member 1)
- SLC22A12 (solute carrier family 22 member 12)
- TLR8 (toll like receptor 8)
- TMEM273 (transmembrane protein 273)
- TNFSF8 (TNF superfamily member 8)
- TRBC1 (T cell receptor beta constant 1)
- TRDC (T cell receptor delta constant)
- TREM2 (triggering receptor expressed on myeloid cells 2)
- TRGC1 (T cell receptor gamma constant 1)
- TRGC2 (T cell receptor gamma constant 2)
- TYROBP (transmembrane immune signaling adaptor TYROBP)
- VSIG4 (V-set and immunoglobulin domain containing 4)
- WDFY4 (WDFY family member 4)
